Tonsillitis
Homo sapiens, Enrichr library DisGeNET

Set type: genes associated with a disease
Resource: https://www.disgenet.org

Genes (15):
- ARF3 (ARF GTPase 3)
- CCNB1 (cyclin B1)
- EGFR (epidermal growth factor receptor)
- FDCSP (follicular dendritic cell secreted protein)
- GALNS (galactosamine (N-acetyl)-6-sulfatase)
- GAST (gastrin)
- HIF1A (hypoxia inducible factor 1 subunit alpha)
- IFNG (interferon gamma)
- IL6 (interleukin 6)
- MTHFR (methylenetetrahydrofolate reductase)
- PAGR1 (PAXIP1 associated glutamate rich protein 1)
- PRCP (prolylcarboxypeptidase)
- S100A7 (S100 calcium binding protein A7)
- SKP1 (S-phase kinase associated protein 1)
- TRBV20OR9-2 (T cell receptor beta variable 20/OR9-2 (non-functional))
